Disease: inflammatory and toxic neuropathy
Species: Homo sapiens
Database: Rat Genome Database disease ontology annotations
Description: A neuropathy that is caused by drug ingestion, drug or chemical abuse, or industrial chemical exposure from the workplace or the environment.
Identifier: DOID:2537
Parent terms: is a neuropathy
Child terms with annotated genes: alcoholic neuropathy (5); polyneuropathy due to drug (2)
Evidence codes: ISO sequence orthology

Genes annotated directly (1):
- HTR2A (5-hydroxytryptamine receptor 2A): treatment, ISO PMID:17888573; ISO PMID:18930597

Further genes annotated to more specific terms (7):
NR3C1 IGF2 ERCC4 IGF1R GRM5 ERCC6 IGF1
